Organism: Saccharomyces cerevisiae S288C
Source: Saccharomyces Genome Database phenotype annotations

Genes whose perturbation gives this phenotype (97):
- ALD3 (aldehyde dehydrogenase (NAD(+)) ALD3): null, homozygous diploid, competitive growth, sensitive at the IC10 concentration of propiconazole relative to wt PMID:32919014
- ALG12 (dolichyl-P-Man:Man(7)GlcNAc(2)-PP-dolichol alpha-1,6-mannosyltransferase): null, homozygous diploid, competitive growth, sensitive at the IC10 concentration of propiconazole relative to wt PMID:32919014
- APL4 (AP-1 complex subunit gamma): null, homozygous diploid, competitive growth, sensitive at the IC10 concentration of propiconazole relative to wt PMID:32919014
- APM1 (Apm1p): null, homozygous diploid, competitive growth, sensitive at the IC10 concentration of propiconazole relative to wt PMID:32919014
- APS1 (Aps1p): null, homozygous diploid, competitive growth, sensitive at the IC10 concentration of propiconazole relative to wt PMID:32919014
- ARC18 (Arc18p): null, homozygous diploid, competitive growth, sensitive at the IC20 concentration of propiconazole relative to wt PMID:32919014
- ARO2 (bifunctional chorismate synthase/riboflavin reductase): null, homozygous diploid, competitive growth, sensitive at the IC20 concentration of propiconazole relative to wt PMID:32919014
- ATP25 (Atp25p): null, homozygous diploid, competitive growth, sensitive at the IC20 concentration of propiconazole relative to wt PMID:32919014
- BAP2 (branched-chain amino acid permease BAP2): null, homozygous diploid, competitive growth, sensitive at the IC20 concentration of propiconazole relative to wt PMID:32919014
- BLS1 (Bls1p): null, homozygous diploid, competitive growth, sensitive at the IC50 concentration relative to wt PMID:32919014
- BRO1 (Bro1p): null, homozygous diploid, competitive growth, sensitive at the IC10 concentration of propiconazole relative to wt PMID:32919014
- BSC1 (Bsc1p): null, homozygous diploid, competitive growth, sensitive at the IC10 concentration of propiconazole relative to wt PMID:32919014
- BUD9 (Bud9p): null, homozygous diploid, competitive growth, sensitive at the IC20 concentration of propiconazole relative to wt PMID:32919014
- CDC34 (SCF E2 ubiquitin-protein ligase catalytic subunit CDC34): null, heterozygous diploid, competitive growth, sensitive at the IC10 concentration of propiconazole relative to wt PMID:32919014
- CNB1 (calcineurin regulatory subunit B): null, homozygous diploid, competitive growth, sensitive at the IC20 concentration of propiconazole relative to wt PMID:32919014
- COA6 (Coa6p): null, homozygous diploid, competitive growth, sensitive at the IC10 concentration of propiconazole relative to wt PMID:32919014
- CRZ1 (DNA-binding transcription factor CRZ1): null, homozygous diploid, competitive growth, sensitive at the IC20 concentration of propiconazole relative to wt PMID:32919014
- EMC2 (Emc2p): null, homozygous diploid, competitive growth, sensitive at the IC10 concentration of propiconazole relative to wt PMID:32919014
- END3 (End3p): null, homozygous diploid, competitive growth, sensitive at the IC10 concentration of propiconazole relative to wt PMID:32919014
- ERP6 (Erp6p): null, homozygous diploid, competitive growth, sensitive at the IC50 concentration relative to wt PMID:32919014
- HAL5 (protein kinase HAL5): null, homozygous diploid, competitive growth, sensitive at the IC20 concentration of propiconazole relative to wt PMID:32919014
- HEH2 (Heh2p): null, homozygous diploid, competitive growth, sensitive at the IC20 concentration of propiconazole relative to wt PMID:32919014
- HRR25 (serine/threonine protein kinase HRR25): null, heterozygous diploid, competitive growth, sensitive at the IC20 concentration of propiconazole relative to wt PMID:32919014
- IMG1 (mitochondrial 54S ribosomal protein bL19m IMG1): null, homozygous diploid, competitive growth, sensitive at the IC10 concentration of propiconazole relative to wt PMID:32919014
- IOC4 (Ioc4p): null, homozygous diploid, competitive growth, sensitive at the IC10 concentration of propiconazole relative to wt PMID:32919014
- KGD1 (alpha-ketoglutarate dehydrogenase KGD1): null, homozygous diploid, competitive growth, sensitive at the IC10 concentration of propiconazole relative to wt PMID:32919014
- LAA2 (Laa2p): null, homozygous diploid, competitive growth, sensitive at the IC10 concentration of propiconazole relative to wt PMID:32919014
- LCB5 (sphinganine kinase LCB5): null, homozygous diploid, competitive growth, sensitive at the IC20 concentration of propiconazole relative to wt PMID:32919014
- LHP1 (tRNA maturation protein LHP1): null, homozygous diploid, competitive growth, sensitive at the IC50 concentration relative to wt PMID:32919014
- MEF2 (mitochondrial elongation factor MEF2): null, homozygous diploid, competitive growth, sensitive at the IC20 concentration of propiconazole relative to wt PMID:32919014
- MES1 (methionine--tRNA ligase MES1): null, heterozygous diploid, competitive growth, sensitive at the IC10 concentration of propiconazole relative to wt PMID:32919014
- MET31 (Met31p): null, homozygous diploid, competitive growth, sensitive at the IC10 concentration of propiconazole relative to wt PMID:32919014
- MIG3 (Mig3p): null, homozygous diploid, competitive growth, sensitive at the IC20 concentration of propiconazole relative to wt PMID:32919014
- MIL1 (Mil1p): null, homozygous diploid, competitive growth, sensitive at the IC20 concentration of propiconazole relative to wt PMID:32919014
- MLP1 (Mlp1p): null, homozygous diploid, competitive growth, sensitive at the IC50 concentration relative to wt PMID:32919014
- MRP21 (mitochondrial 37S ribosomal protein bS21m MRP21): null, homozygous diploid, competitive growth, sensitive at the IC20 concentration of propiconazole relative to wt PMID:32919014
- MRPL1 (mitochondrial 54S ribosomal protein uL1m MRPL1): null, homozygous diploid, competitive growth, sensitive at the IC20 concentration of propiconazole relative to wt PMID:32919014
- MRPL25 (mitochondrial 54S ribosomal protein mL59 MRPL25): null, homozygous diploid, competitive growth, sensitive at the IC20 concentration of propiconazole relative to wt PMID:32919014
- MRPL33 (mitochondrial 54S ribosomal protein uL30m MRPL33): null, homozygous diploid, competitive growth, sensitive at the IC20 concentration of propiconazole relative to wt PMID:32919014
- MRPS28 (mitochondrial 37S ribosomal protein uS15m MRPS28): null, homozygous diploid, competitive growth, sensitive at the IC20 concentration of propiconazole relative to wt PMID:32919014
- MRPS5 (mitochondrial 37S ribosomal protein uS5m MRPS5): null, homozygous diploid, competitive growth, sensitive at the IC10 concentration of propiconazole relative to wt PMID:32919014
- MRS1 (Mrs1p): null, homozygous diploid, competitive growth, sensitive at the IC50 concentration relative to wt PMID:32919014
- MRS4 (Fe(2+) transporter): null, homozygous diploid, competitive growth, sensitive at the IC50 concentration relative to wt PMID:32919014
- MSD1 (aspartate--tRNA ligase MSD1): null, homozygous diploid, competitive growth, sensitive at the IC50 concentration relative to wt PMID:32919014
- MSN5 (karyopherin MSN5): null, homozygous diploid, competitive growth, sensitive at the IC50 concentration relative to wt PMID:32919014
- MTC2 (Mtc2p): null, homozygous diploid, competitive growth, sensitive at the IC20 concentration of propiconazole relative to wt PMID:32919014
- MTC4 (Mtc4p): null, homozygous diploid, competitive growth, sensitive at the IC50 concentration relative to wt PMID:32919014
- MTC6 (Mtc6p): null, homozygous diploid, competitive growth, sensitive at the IC10 concentration of propiconazole relative to wt PMID:32919014
- NIS1 (Nis1p): null, homozygous diploid, competitive growth, sensitive at the IC10 concentration of propiconazole relative to wt PMID:32919014
- NRS1 (Nrs1p): null, homozygous diploid, competitive growth, sensitive at the IC10 concentration of propiconazole relative to wt PMID:32919014
- OAZ1 (Oaz1p): null, homozygous diploid, competitive growth, sensitive at the IC20 concentration of propiconazole relative to wt PMID:32919014
- ORA1 (oxidoreductase): null, homozygous diploid, competitive growth, sensitive at the IC50 concentration relative to wt PMID:32919014
- OSH2 (oxysterol-binding protein related protein OSH2): null, homozygous diploid, competitive growth, sensitive at the IC50 concentration relative to wt PMID:32919014
- PCD1 (8-oxo-dGTP diphosphatase): null, homozygous diploid, competitive growth, sensitive at the IC20 concentration of propiconazole relative to wt PMID:32919014
- PEX21 (Pex21p): null, homozygous diploid, competitive growth, sensitive at the IC10 concentration of propiconazole relative to wt PMID:32919014
- PRM5 (pheromone-regulated protein PRM5): null, homozygous diploid, competitive growth, sensitive at the IC50 concentration relative to wt PMID:32919014
- RAD16 (DNA repair protein RAD16): null, homozygous diploid, competitive growth, sensitive at the IC50 concentration relative to wt PMID:32919014
- RCN1 (Rcn1p): null, homozygous diploid, competitive growth, sensitive at the IC10 concentration of propiconazole relative to wt PMID:32919014
- RGP1 (Rgp1p): null, homozygous diploid, competitive growth, sensitive at the IC20 concentration of propiconazole relative to wt PMID:32919014
- RIM1 (Rim1p): null, homozygous diploid, competitive growth, sensitive at the IC50 concentration relative to wt PMID:32919014
- RIM21 (Rim21p): null, homozygous diploid, competitive growth, sensitive at the IC10 concentration of propiconazole relative to wt PMID:32919014
- RNY1 (ribonuclease T2): null, homozygous diploid, competitive growth, sensitive at the IC10 concentration of propiconazole relative to wt PMID:32919014
- ROM1 (Rho family guanine nucleotide exchange factor ROM1): null, homozygous diploid, competitive growth, sensitive at the IC20 concentration of propiconazole relative to wt PMID:32919014
- RPL34B (60S ribosomal protein eL34 RPL34B): null, homozygous diploid, competitive growth, sensitive at the IC10 concentration of propiconazole relative to wt PMID:32919014
- RPL9A (60S ribosomal protein uL6 RPL9A): null, homozygous diploid, competitive growth, sensitive at the IC20 concentration of propiconazole relative to wt PMID:32919014
- RPS14B (40S ribosomal protein uS11 RPS14B): null, homozygous diploid, competitive growth, sensitive at the IC20 concentration of propiconazole relative to wt PMID:32919014
- SEC7 (Arf family guanine nucleotide exchange factor SEC7): null, heterozygous diploid, competitive growth, sensitive at the IC20 concentration of propiconazole relative to wt PMID:32919014
- SIP18 (Sip18p): null, homozygous diploid, competitive growth, sensitive at the IC10 concentration of propiconazole relative to wt PMID:32919014
- SOL2 (Sol2p): null, homozygous diploid, competitive growth, sensitive at the IC20 concentration of propiconazole relative to wt PMID:32919014
- SSQ1 (Hsp70 family ATPase SSQ1): null, homozygous diploid, competitive growth, sensitive at the IC50 concentration relative to wt PMID:32919014
- TCM62 (Tcm62p): null, homozygous diploid, competitive growth, sensitive at the IC20 concentration of propiconazole relative to wt PMID:32919014
- TMA46 (translation machinery-associated protein TMA46): null, homozygous diploid, competitive growth, sensitive at the IC20 concentration of propiconazole relative to wt PMID:32919014
- TMS1 (Tms1p): null, homozygous diploid, competitive growth, sensitive at the IC50 concentration relative to wt PMID:32919014
- TRP1 (phosphoribosylanthranilate isomerase TRP1): null, homozygous diploid, competitive growth, sensitive at the IC20 concentration of propiconazole relative to wt PMID:32919014
- TRP2 (anthranilate synthase TRP2): null, homozygous diploid, competitive growth, sensitive at the IC10 concentration of propiconazole relative to wt PMID:32919014
- TRP3 (bifunctional anthranilate synthase/indole-3-glycerol-phosphate synthase): null, homozygous diploid, competitive growth, sensitive at the IC10 concentration of propiconazole relative to wt PMID:32919014
- TRP4 (anthranilate phosphoribosyltransferase): null, homozygous diploid, competitive growth, sensitive at the IC10 concentration of propiconazole relative to wt PMID:32919014
- UBP9 (putative ubiquitin-specific protease UBP9): null, homozygous diploid, competitive growth, sensitive at the IC50 concentration relative to wt PMID:32919014
- UBR2 (putative ubiquitin-protein ligase UBR2): null, homozygous diploid, competitive growth, sensitive at the IC50 concentration relative to wt PMID:32919014
- UTR1 (NADH/NAD(+) kinase): null, homozygous diploid, competitive growth, sensitive at the IC10 concentration of propiconazole relative to wt PMID:32919014
- YBL083C: null, homozygous diploid, competitive growth, sensitive at the IC20 concentration of propiconazole relative to wt PMID:32919014
- YDR220C: null, homozygous diploid, competitive growth, sensitive at the IC50 concentration relative to wt PMID:32919014
- YER066C-A: null, homozygous diploid, competitive growth, sensitive at the IC10 concentration of propiconazole relative to wt PMID:32919014
- YER181C (uncharacterized protein): null, homozygous diploid, competitive growth, sensitive at the IC10 concentration of propiconazole relative to wt PMID:32919014
- YGL132W: null, homozygous diploid, competitive growth, sensitive at the IC20 concentration of propiconazole relative to wt PMID:32919014
- YGL138C (uncharacterized protein): null, homozygous diploid, competitive growth, sensitive at the IC20 concentration of propiconazole relative to wt PMID:32919014
- YGR176W: null, homozygous diploid, competitive growth, sensitive at the IC20 concentration of propiconazole relative to wt PMID:32919014
- YKL096C-B (uncharacterized protein): null, homozygous diploid, competitive growth, sensitive at the IC10 concentration of propiconazole relative to wt PMID:32919014
- YLR169W: null, homozygous diploid, competitive growth, sensitive at the IC10 concentration of propiconazole relative to wt PMID:32919014
- YLR171W: null, homozygous diploid, competitive growth, sensitive at the IC20 concentration of propiconazole relative to wt PMID:32919014
- YML047W-A: null, homozygous diploid, competitive growth, sensitive at the IC10 concentration of propiconazole relative to wt PMID:32919014
- YMR031W-A: null, homozygous diploid, competitive growth, sensitive at the IC10 concentration of propiconazole relative to wt PMID:32919014
- YNL205C: null, homozygous diploid, competitive growth, sensitive at the IC50 concentration relative to wt PMID:32919014
- YOL024W (uncharacterized protein): null, homozygous diploid, competitive growth, sensitive at the IC10 concentration of propiconazole relative to wt PMID:32919014
- YOR169C: null, heterozygous diploid, competitive growth, sensitive at the IC20 concentration of propiconazole relative to wt PMID:32919014
- YOR200W: null, homozygous diploid, competitive growth, sensitive at the IC20 concentration of propiconazole relative to wt PMID:32919014
- YTA12 (m-AAA protease subunit YTA12): null, homozygous diploid, competitive growth, sensitive at the IC50 concentration relative to wt PMID:32919014

Phenotype: resistance to chemicals: decreased (propiconazole)
Parent terms: is a resistance to chemicals: decreased
